Organism: Caenorhabditis elegans
Source: WormEnrichr library Coexpression Predicted GO Biological Process 2018
Set type: genes predicted for the term from their co-expression with genes already linked to it

Genes (151):
tsn-1, hsp-60, nsun-1, mrps-15, chin-1, wars-1, ears-1, gars-1, uba-5, eif-3.B, mppb-1, pbs-6, coq-5, phb-2, zwl-1, immt-2, cox-15, rpl-11.1, Y53C12B.1, sucl-2, tag-72, ndab-2, rpn-5, ddl-3, psme-3,
mars-1, Y45F10D.7, alkb-8, mtr-4, cct-4, mrpl-23, skih-2, nud-1, haf-3, fars-1, ufd-3, cra-1, rpt-5, cars-1, cdc-48.2, tars-1, pbs-4, pas-7, rpn-10, thum-1, sdha-2, nuo-5, nsun-2, C11D2.4, pas-2,
mrps-18B, ruvb-2, ech-5, drp-1, bub-3, hsp-1, abcf-3, C04H5.1, fkb-6, B0024.11, let-754, T22D1.3, msh-2, dis-3, odr-8, spg-7, F44E7.4, miro-1, nol-6, abce-1, eelo-2, eif-3.K, pas-4, ttx-7, erfa-1,
ZK1127.5, R74.7, dhod-1, sti-1, dkc-1, gldi-1, pdi-1, ife-3, prde-1, gmps-1, tpp-2, pph-5, mrps-2, coq-8, map-2, mrps-21, pas-1, ife-1, pbs-5, rpn-9, mppa-1, pbs-3, pars-1, F52C12.2, tufm-2,
eif-3.F, ubh-4, nol-14, sart-3, timm-17B.1, mtss-1, exo-3, iars-2, eif-2beta, fars-3, nath-10, mter-4, atp-2, kars-1, nsun-4, mrpl-11, popl-5, lpd-6, mtrf-1L, fib-1, nsun-5, mut-7, sars-2, imb-3, exos-4.2,
ddl-1, daf-41, K05C4.5, qars-1, aars-2, eif-2gamma, eef-1A.1, atad-3, ppgn-1, mrpl-41, erfa-3, K12H4.3, rpt-1, msh-6, prmt-5, asb-1, Y119D3B.14, rpn-1, rpn-11, prmt-1, lap-1, fdps-1, cas-2, nars-1, cri-3,
pas-5

Gene list: cytoplasmic translational initiation (GO:0002183)
